Organism: Homo sapiens
Source: Harmonizome dataset GO Biological Process Annotations 2025
Set type: biological process
Association: gene-biological process associations from curated gene annotations
Measurement: association by literature curation

Genes (14):
HSP90AA1 HSPA4 MTCH1 MTCH2 MTX1 MTX2 SAMM50 TOMM20 TOMM22 TOMM40 TOMM5 TOMM6 TOMM7 TOMM70

Gene set: protein insertion into mitochondrial outer membrane
Link: http://amigo.geneontology.org/amigo/term/GO:0045040
